# LINC00973 (long independently transcribed non-coding RNA 973)

Organism: Homo sapiens
Source: LncTarD

Positively regulated targets (1):
- SIGLEC15 (sialic acid binding Ig like lectin 15): Clear cell renal cell carcinoma, ceRNA(miR-7109-3p), immune response(+); PMID 32780490
